# regionalization

Organism: Homo sapiens
Source: Gene Ontology annotations
Aspect: biological process
Evidence codes: IEA electronic annotation

The pattern specification process that results in the subdivision of an axis or axes in space to define an area or volume in which specific patterns of cell differentiation will take place or in which cells interpret a specific environment.

Genes annotated directly (3):
- CER1 (cerberus 1, DAN family BMP antagonist): involved in, IEA
- SMAD2 (SMAD family member 2): involved in, IEA
- SFRP1 (secreted frizzled related protein 1): involved in, IEA

Further genes annotated to more specific terms (233):
TGFBR1, CHRD, DNAI2, CFAP53, WNT8A, HES5, TDRD7, TBX20, FOXN4, NEUROG1, NOMO3, PAX2, IRX2, ATP6AP2, C3, LEFTY1, SEMA3F, CIROZ, CCDC40, RIPPLY2, FOXC1, KIF3B, CRB2, NOTCH1, WNT8B,
HOXC6, IFT122, TDRKH, ASCL1, DNAH11, CFC1B, NODAL, HOXB9, NKX2-5, DVL2, WNT11, FOXB1, ODAD4, CAPRIN2, HOXA5, LFNG, PRICKLE1, LHX1, FOXA2, TLL1, HAND1, CRIPTO3, LRP2, DNAI1, FBXL15,
TDRD5, SMAD6, PIERCE2, DSP, TBX2, HOXD4, C1QA, TDRD1, SEMA3C, CYP26C1, HOXB7, HES7, TIFAB, IRX1, OTX2, HOXA6, DLL1, PKD1L1, MEF2C, MICAL2, HOXD8, HES1, WNT7B, TDRD6, WNT2B,
TBXT, SIX3, TASOR, IRX3, ACVRL1, NKX3-1, BMP4, PTCH1, SKI, DNAH5, GREM2, NBL1, GLI2, MEGF8, DNAAF19, SOX17, BICC1, HES2, MDFI, BMPR2, NEK8, VANGL2, SSBP3, PLD6, CIROP,
FOXD1, BHLHE40, ENG, ISL1, TAF10, HOXC5, HEY2, CFAP52, ARL13B, GATA4, TBX1, HOXB6, DSCAML1, STIL, PCSK5, SIX2, HOXD3, HOXA3, BMP1, GALNT11, BMPR1B, SHH, BBS7, HOXD9, OSR1,
NRP2, CFC1, ODAD3, HOXC9, HOXA7, DNAAF11, BMP2, HOXA9, BHLHE41, ACVR1, CDX1, RELN, NPHP3, DDIT3, TMEM107, SOX18, COBL, KRIT1, DAND5, WT1, MESP1, HOXA11, HOXB4, SMO, FOXC2,
NTF4, LMX1B, HOXD11, MKKS, BASP1, FGF8, DAW1, CDX2, FOLR1, FZD5, CFAP45, FOXH1, TBX3, HES4, TGFBR2, ODAD2, KDM2B, NOG, CNOT3, ZIC3, DNAAF1, CITED2, FOXJ1, CCDC39, PLXNA2,
ITGAM, DLL4, RFX3, BBS5, TLL2, HEY1, HES6, TIGD5, HOXB3, AXIN2, TBX18, PKD2, PIERCE1, RIPPLY1, MESP2, HOXA4, NCLN, IHH, SRF, CELSR2, PBX3, HEYL, MTF2, HELT, ACVR2B,
CDX4, HOXB5, CYP26B1, ASB2, AIDA, WLS, ENKUR, PPP2R3A, GREM1, BMI1, ARL6, APLNR, NDRG4, SETDB2, HHEX, HOXC4, TCAP, CXXC4, WNT5A, PAX8, NRP1, DVL1, CRIPTO, HES3, BMPR1A,
PITX2, OFD1, MMP21, DCANP1, DNAAF4, LEFTY2, NOTCH2, BBS4

Identifier: GO:0003002
Parent terms: is a pattern specification process
Child terms with annotated genes: tripartite regional subdivision (18); ventral midline determination (1); anterior/posterior pattern specification (103); dorsal/ventral pattern formation (40); proximal/distal pattern formation (13); specification of animal organ identity (10); formation of animal organ boundary (1); spinal cord patterning (8); neural tube patterning (7); midbrain-hindbrain boundary initiation (1); forebrain regionalization (5); telencephalon regionalization (2); segmentation (49); neural plate regionalization (4); left/right pattern formation (86); renal capsule specification (1); vertebrate eye-specific patterning (3)
